Organism: Rattus norvegicus
Source: Rat Genome Database disease ontology annotations
Evidence codes: IMP mutant phenotype; ISO sequence orthology

Genes annotated directly (5):
- Egr1 (early growth response 1): treatment, IMP PMID:23586030
- Hmox1 (heme oxygenase 1): ISO PMID:12958201
- Mmp2 (matrix metallopeptidase 2): ISO PMID:20598569
- Nos3 (nitric oxide synthase 3): susceptibility, ISO PMID:17365407
- Plau (plasminogen activator, urokinase): ISO from CTD PMID:10392865

Disease: Graft Occlusion, Vascular
Obstruction of flow in biological or prosthetic vascular grafts.
Identifier: DOID:9003230
Synonyms: GCAD; Graft Coronary Artery Disease; Graft Restenoses, Vascular; Vascular Graft Restenosis
Parent terms: is a Postoperative Complications
